Organism: Homo sapiens
Source: Gene2Phenotype (EMBL-EBI) (part 6 of 12)

Genes, continued:
- IKBKG: IKBKG-related incontinentia pigmenti (definitive, monoallelic X heterozygous, loss of function) PMID:10839543; IKBKG-related ectodermal dysplasia and immunodeficiency (definitive, monoallelic X hemizygous, loss of function) PMID:11047757
- IKZF2: IKZF2-related ICHAD syndrome (limited, monoallelic autosomal, dominant negative) PMID:37316189
- IL11: IL11-related craniosynostosis (limited, biallelic autosomal, undetermined) PMID:21741611
- IL11RA: IL11RA-related craniosynostosis (definitive, biallelic autosomal, loss of function) PMID:24498618
- IL1RAPL1 (interleukin 1 receptor accessory protein like 1): IL1RAPL1-related intellectual developmental disorder (definitive, monoallelic X hemizygous, loss of function) PMID:10471494
- INPP4A: INPP4A-related neurodevelopmental disorder with spasticity, epilepsy and cerebellar hypoplasia (moderate, biallelic autosomal, loss of function) PMID:21937992
- INPP5E: INPP5E-related intellectual development disorder, truncal obesity, retinal dystrophy, and micropenis (definitive, biallelic autosomal, loss of function) PMID:19668215; INPP5E-related Joubert syndrome (definitive, biallelic autosomal, loss of function) PMID:19668215
- INPP5K: INPP5K-related muscular dystrophy, congenital, with cataracts, and intellectual disability (strong, biallelic autosomal, undetermined) PMID:28190456
- INPPL1: INPPL1-related opsismodysplasia (definitive, biallelic autosomal, undetermined) PMID:23273569
- INTS1 (integrator complex subunit 1): INTS1-related neurodevelopmental disorder with cataracts, hypotonia and gait abnormality (strong, biallelic autosomal, loss of function) PMID:28542170
- INTS11: INTS11-related neurodevelopmental disorder with motor and language delay, ocular defects, and brain abnormalities (moderate, biallelic autosomal, loss of function) PMID:37054711
- IPO8: IPO8-related syndromic thoracic aortic aneurysm (definitive, biallelic autosomal, loss of function) PMID:34010604
- IQSEC1: IQSEC1-related intellectual disability, developmental delay, and short stature (strong, biallelic autosomal, undetermined) PMID:31607425
- IQSEC2: IQSEC2-related intellectual developmental disorder (definitive, monoallelic X heterozygous, loss of function) PMID:20473311
- IREB2 (iron responsive element binding protein 2): IREB2-related neurodevelopmental disorder (moderate, biallelic autosomal, undetermined) PMID:30915432
- IRF2BPL: IRF2BPL-related neurodevelopmental disorder (strong, monoallelic autosomal, loss of function) PMID:30166628
- IRF6: IRF6-related Van der Woude syndrome (definitive, monoallelic autosomal, loss of function) PMID:12219090; IRF6-related popliteal pterygium syndrome (definitive, monoallelic autosomal, gain of function) PMID:12219090
- IRX5: IRX5-related hypertelorism, severe, with midface prominence, myopia, intellectual developmental disorder, and bone fragility (strong, biallelic autosomal, undetermined) PMID:22581230
- ITCH: ITCH-related autoimmune disease, syndromic multisystem (strong, biallelic autosomal, loss of function) PMID:20170897
- ITGA3: ITGA3-related interstitial lung disease, nephrotic syndrome, and epidermolysis bullosa, congenital (definitive, biallelic autosomal, loss of function) PMID:22512483
- ITGA6 (integrin subunit alpha 6): ITGA6-related epidermolysis bullosa with pyloric atresia (limited, biallelic autosomal, loss of function) PMID:9185503
- ITGA7: ITGA7-related congenital muscular dystrophy (moderate, biallelic autosomal, loss of function) PMID:19260934
- ITGA8: ITGA8-related renal hypodysplasia/aplasia (strong, biallelic autosomal, loss of function) PMID:24439109
- ITPR1: ITPR1-related spinocerebellar ataxia, congenital nonprogressive (strong, monoallelic autosomal, undetermined) PMID:22986007; ITPR1-related Gillespie Syndrome (definitive, monoallelic autosomal, dominant negative) PMID:27108797; ITPR1-related Gillespie Syndrome (definitive, biallelic autosomal, loss of function) PMID:27108797
- ITPR3: ITPR3-related immunodeficiency with ectodermal dysplasia with or without peripheral neuropathy (moderate, monoallelic autosomal, dominant negative) PMID:36302985
- IVD: IVD-related isovaleric acidemia (definitive, biallelic autosomal, loss of function) PMID:10677295
- JAG1: JAG1-related Alagille syndrome (definitive, monoallelic autosomal, loss of function) PMID:35761784
- JAG2: JAG2-related muscular dystrophy (strong, biallelic autosomal, loss of function) PMID:33861953
- JAGN1 (jagunal vesicle mediated transporter 1): JAGN1-related severe congenital neutropenia (definitive, biallelic autosomal, loss of function) PMID:25129144
- JAK3: JAK3-related severe combined immunodeficiency, T-cell negative, B-cell positive, NK-cell negative (definitive, biallelic autosomal, loss of function) PMID:10982185
- JAM3: JAM3-related hemorrhagic destruction of the brain, subependymal calcification, and cataracts (strong, biallelic autosomal, loss of function) PMID:21109224
- JARID2: JARID2-related neurodevelopmental disorder (strong, monoallelic autosomal, loss of function) PMID:33077894
- JKAMP: JKAMP-related neurodevelopmental disorder with seizures, hypotonia, and microcephaly (moderate, biallelic autosomal, loss of function) PMID:41643666
- JMJD1C: JMJD1C-related neurodevelopmental disorder (limited, monoallelic autosomal, undetermined) PMID:26181491
- JPH1: JPH1-related congenital myopathy with ptosis (moderate, biallelic autosomal, loss of function) PMID:39209426
- KANK1: KANK1-related cerebral palsy spastic quadriplegic (limited, monoallelic autosomal, loss of function) PMID:16301218
- KANSL1: KANSL1-related chromosome 17q21.31 microdeletion syndrome (definitive, monoallelic autosomal, loss of function) PMID:22544363
- KARS1: KARS1-related leukoencephalopathy with or without deafness (strong, biallelic autosomal, loss of function) PMID:20920668; KARS1-related deafness (limited, biallelic autosomal, undetermined) PMID:23768514
- KAT5: KAT5-related neurodevelopmental syndrome (strong, monoallelic autosomal, undetermined) PMID:32822602
- KAT6A: KAT6A-related intellectual developmental disorder (definitive, monoallelic autosomal, loss of function) PMID:25728775
- KAT6B: KAT6B-related Say-Barber-Biesecker-Young-Simpson syndrome (definitive, monoallelic autosomal, loss of function) PMID:22077973; KAT6B-related genitopatellar syndrome (definitive, monoallelic autosomal, dominant negative) PMID:22265014
- KATNB1: KATNB1-related complex cerebral malformations (strong, biallelic autosomal, loss of function) PMID:25521378
- KBTBD13: KBTBD13-related nemaline myopathy (definitive, monoallelic autosomal, undetermined) PMID:12805120
- KCNA1: KCNA1-related epileptic encephalopathy (limited, biallelic autosomal, undetermined) PMID:31586945; KCNA1-related episodic ataxia with or without seizures (definitive, monoallelic autosomal, undetermined non-loss-of-function) PMID:19205071
- KCNA2: KCNA2-related epileptic encephalopathy (definitive, monoallelic autosomal, loss of function) PMID:25751627; KCNA2-related epileptic encephalopathy (definitive, monoallelic autosomal, gain of function) PMID:25751627
- KCNA4: KCNA4-related abnormal striatum, congenital cataract and intellectual disability (limited, biallelic autosomal, undetermined) PMID:27582084
- KCNB1 (potassium voltage-gated channel subfamily B member 1): KCNB1-related epileptic encephalopathy, early infantile (definitive, monoallelic autosomal, undetermined) PMID:25164438
- KCNB2: KCNB2-related neurodevelopmental disorder (moderate, monoallelic autosomal, undetermined) PMID:38503299
- KCNC1: KCNC1-related epilepsy, progressive myoclonic (definitive, monoallelic autosomal, gain of function) PMID:25401298
- KCNC3: KCNC3-related spinocerebellar ataxia (strong, monoallelic autosomal, undetermined) PMID:16501573
- KCND2: KCND2-related neurodevelopmental disorder with or without seizures (moderate, monoallelic autosomal, undetermined) PMID:24501278
- KCND3: KCND3-related neurodevelopmental disorder with cerebellar ataxia and movement disorders (strong, monoallelic autosomal, undetermined non-loss-of-function) PMID:23280837
- KCNE1: KCNE1-related Jervell and Lange-Nielsen syndrome (strong, biallelic autosomal, undetermined) PMID:10973849
- KCNH1: KCNH1-related Temple-Baraitser syndrome (strong, monoallelic autosomal, gain of function) PMID:25420144
- KCNH5: KCNH5-related epilepsy and epileptic encephalopathy (strong, monoallelic autosomal, undetermined) PMID:23647072
- KCNJ10: KCNJ10-related seizures-sensorineural deafness-ataxia-intellectual developmental disorder-electrolyte imbalance (definitive, biallelic autosomal, loss of function) PMID:19289823
- KCNJ11: KCNJ11-related familial hyperinsulinism (definitive, biallelic autosomal, loss of function) PMID:9356020; KCNJ11-related diabetes mellitus, transient neonatal (definitive, monoallelic autosomal, gain of function) PMID:8923010
- KCNJ6: KCNJ6-related Keppen-Lubinsky syndrome (strong, monoallelic autosomal, undetermined) PMID:25620207
- KCNJ8: KCNJ8-related Cantu syndrome (strong, monoallelic autosomal, gain of function) PMID:24176758
- KCNK3: KCNK3-related developmental delay with sleep apnea (strong, monoallelic autosomal, undetermined) PMID:33057194
- KCNK4: KCNK4-related facial dysmorphism, hypertrichosis, epilepsy, intellectual and developmental delay, and gingival overgrowth syndrome (FHEIG) (strong, monoallelic autosomal, gain of function) PMID:30290154
- KCNK9: KCNK9-related Birk-Barel syndrome (limited, monoallelic autosomal, dominant negative) PMID:18678320
- KCNMA1: KCNMA1-related generalized epilepsy and paroxysmal dyskinesia (definitive, monoallelic autosomal, gain of function) PMID:15937479; KCNMA1-related developmental delay, seizures and cerebellar atrophy (strong, biallelic autosomal, loss of function) PMID:27567911
- KCNN2: KCNN2-related neurodevelopmental disorder with or without movement disorder (moderate, monoallelic autosomal, loss of function) PMID:33242881
- KCNN3: KCNN3-related Zimmermann-Laband syndrome (strong, monoallelic autosomal, gain of function) PMID:31155282
- KCNQ1: KCNQ1-related Jervell and Lange-Nielsen syndrome (definitive, biallelic autosomal, loss of function) PMID:11226272
- KCNQ2 (potassium voltage-gated channel subfamily Q member 2): KCNQ2-related benign neonatal epilepsy (definitive, monoallelic autosomal, loss of function) PMID:10323247; KCNQ2-related epileptic encephalopathy (definitive, monoallelic autosomal, gain of function) PMID:12742592
- KCNQ3: KCNQ3-related syndrome (definitive, monoallelic autosomal, undetermined)
- KCNQ5: KCNQ5-related intellectual disability with or without epileptic encephalopathy (strong, monoallelic autosomal, loss of function) PMID:28669405; KCNQ5-related intellectual disability with or without epileptic encephalopathy, activating (limited, monoallelic autosomal, gain of function) PMID:28669405
- KCNT1: KCNT1-related malignant migrating partial seizures of infancy (definitive, monoallelic autosomal, gain of function) PMID:23086396; KCNT1-related epilepsy (definitive, monoallelic autosomal, undetermined) PMID:23086396
- KCNT2: KCNT2-related developmental and infantile epileptic encephalopathy (limited, monoallelic autosomal, gain of function) PMID:29740868
- KCTD1 (potassium channel tetramerization domain containing 1): KCTD1-related scalp-ear-nipple syndrome (limited, monoallelic autosomal, gain of function) PMID:23541344
- KCTD7: KCTD7-related progressive myoclonic epilepsy (definitive, biallelic autosomal, loss of function) PMID:17455289
- KDELR2: KDELR2-related osteogenesis imperfecta (strong, biallelic autosomal, loss of function) PMID:33053334
- KDM1A: KDM1A-related developmental delay and distinctive facial features (strong, monoallelic autosomal, undetermined) PMID:26656649
- KDM2A (lysine demethylase 2A): KDM2A-related neurodevelopmental disorder with growth restriction (moderate, monoallelic autosomal, undetermined) PMID:41468891
- KDM2B: KDM2B-related neurodevelopmental disorder (moderate, monoallelic autosomal, undetermined) PMID:36322151
- KDM3B: KDM3B-related Diets-Jongmans syndrome (strong, monoallelic autosomal, loss of function) PMID:30929739
- KDM4B: KDM4B-related developmental disorder (strong, monoallelic autosomal, loss of function) PMID:33232677
- KDM5A: KDM5A-related intellectual developmental disorder (limited, biallelic autosomal, undetermined) PMID:21937992
- KDM5B: KDM5B-related neurodevelopmental disorder (biallelic) (strong, biallelic autosomal, loss of function) PMID:24307393; KDM5B-related neurodevelopmental disorder (monoallelic) (strong, monoallelic autosomal, loss of function) PMID:28135719
- KDM5C: KDM5C-related syndromic intellectual developmental disorder (definitive, monoallelic X hemizygous, loss of function) PMID:15586325
- KDM6A: KDM6A-related Kabuki syndrome (definitive, monoallelic X heterozygous, loss of function) PMID:22197486
- KDM6B: KDM6B-related intellectual developmental disorder (limited, biallelic autosomal, undetermined) PMID:21937992; KDM6B-related developmental disorder (strong, monoallelic autosomal, loss of function) PMID:31124279
- KIAA0586: KIAA0586-related Joubert syndrome (definitive, biallelic autosomal, loss of function) PMID:26026149
- KIDINS220: KIDINS220-related spastic paraplegia, intellectual disability, nystagmus, and obesity (strong, monoallelic autosomal, loss of function) PMID:27005418; KIDINS220-related developmental disorder (strong, biallelic autosomal, loss of function) PMID:28934391
- KIF11: KIF11-related microcephaly with or without chorioretinopathy, lymphedema, and developmental delay (definitive, monoallelic autosomal, loss of function) PMID:15930898
- KIF14: KIF14-related severe microcephaly and short stature (strong, biallelic autosomal, loss of function) PMID:24128419
- KIF1A: KIF1A-related NESCAV syndrome (definitive, monoallelic autosomal, undetermined) PMID:21376300; KIF1A-related neuropathy, hereditary sensory (definitive, biallelic autosomal, loss of function) PMID:21487076
- KIF22: KIF22-related spondyloepimetaphyseal dysplasia with joint laxity (definitive, monoallelic autosomal, gain of function) PMID:19277648
- KIF2A: KIF2A-related malformations of cortical development and microcephaly (strong, monoallelic autosomal, dominant negative) PMID:23603762
- KIF3B: KIF3B-related ciliopathy (limited, monoallelic autosomal, undetermined) PMID:32386558
- KIF4A (kinesin family member 4A): KIF4A-related intellectual disability (limited, monoallelic X hemizygous, loss of function) PMID:24812067
- KIF5A: KIF5A-related severe neonatal myoclonus (definitive, monoallelic autosomal, loss of function) PMID:27414745
- KIF5B: KIF5B-related disease (moderate, monoallelic autosomal, undetermined) PMID:35342932
- KIF5C: KIF5C-related cortical dysplasia, complex, with other brain malformations (strong, monoallelic autosomal, undetermined) PMID:23603762
- KIF7: KIF7-related acrocallosal syndrome (definitive, biallelic autosomal, loss of function) PMID:21552264
- KIFBP: KIFBP-related Goldberg-Shprintzen megacolon syndrome (definitive, biallelic autosomal, loss of function) PMID:15883926
- KIRREL3: KIRREL3-related intellectual developmental disorder (limited, monoallelic autosomal, undetermined) PMID:19012874
- KIT: KIT-related piebaldism (definitive, monoallelic autosomal, loss of function) PMID:1717985
- KITLG: KITLG-related Waardenburg syndrome (limited, monoallelic autosomal, dominant negative) PMID:26522471
- KLF1: KLF1-related anemia, dyserythropoietic congenital (definitive, monoallelic autosomal, dominant negative) PMID:21055716
- KLF7: KLF7-related developmental disorder (moderate, monoallelic autosomal, undetermined) PMID:29251763
- KLF8: KLF8-related nonsyndromic intellectual developmental disorder (limited, monoallelic X heterozygous, loss of function) PMID:22495311
- KLHL15: KLHL15-related neurodevelopmental disorder (moderate, monoallelic X hemizygous, loss of function) PMID:24817631
- KLHL20: KLHL20-related developmental disorder with seizures (moderate, monoallelic autosomal, undetermined) PMID:36214804
- KLHL40: KLHL40-related nemaline myopathy (definitive, biallelic autosomal, loss of function) PMID:23746549
- KLHL7: KLHL7-related PERCHING syndrome (developmental delay, dysmorphism, feeding and respiratory difficulties, hypotonia, and joint contractures) (strong, biallelic autosomal, loss of function) PMID:27392078
- KMT2A (lysine methyltransferase 2A): KMT2A-related Wiedemann-Steiner syndrome (definitive, monoallelic autosomal, loss of function) PMID:22795537
- KMT2B: KMT2B-related complex early-onset dystonia (strong, monoallelic autosomal, loss of function) PMID:27839873
- KMT2C: KMT2C-related intellectual disability (strong, monoallelic autosomal, loss of function) PMID:29069077
- KMT2D: KMT2D-related Kabuki syndrome (definitive, monoallelic autosomal, loss of function) PMID:20711175; KMT2D-related multiple malformations syndrome (BCAHH) (definitive, monoallelic autosomal, undetermined) PMID:31949313
- KMT2E: KMT2E-related neurodevelopmental disorder/O'Donnell-Luria-Rodan syndrome (definitive, monoallelic autosomal, loss of function) PMID:31079897
- KMT5B: KMT5B-related intellectual developmental disorder (definitive, monoallelic autosomal, loss of function) PMID:28135719
- KNL1: KNL1-related primary microcephaly (strong, biallelic autosomal, loss of function) PMID:22983954
- KPNA7: KPNA7-related Gomez-Lopez-Fernandes syndrome (limited, biallelic autosomal, undetermined) PMID:24045845
- KPTN: KPTN-related macrocephaly, neurodevelopmental delay, and seizures (strong, biallelic autosomal, loss of function) PMID:24239382
- KRAS: KRAS-related cardiofaciocutaneous syndrome (definitive, monoallelic autosomal, gain of function) PMID:16474404; KRAS-related Noonan syndrome (definitive, monoallelic autosomal, gain of function) PMID:16474405
- KRIT1: KRIT1-related cerebral cavernous malformation (definitive, monoallelic autosomal, loss of function) PMID:10508515
- KRT74: KRT74-related hypotrichosis and/or woolly hair (moderate, monoallelic autosomal, undetermined) PMID:20346438
- L1CAM: L1CAM-related hydrocephalus due to stenosis of the aqueduct of sylvius (definitive, monoallelic X hemizygous, loss of function) PMID:11857550
- L2HGDH: L2HGDH-related L-2-hydroxyglutaric aciduria (definitive, biallelic autosomal, loss of function) PMID:15385440
- LAGE3: LAGE3-related Galloway-Mowat syndrome (limited, monoallelic X hemizygous, undetermined) PMID:28805828
- LAMA1: LAMA1-related cerebellar dysplasia with cysts with or without retinal dystrophy (definitive, biallelic autosomal, loss of function) PMID:21937992
- LAMA2: LAMA2-related congenital muscular dystrophy (definitive, biallelic autosomal, loss of function) PMID:11071490
- LAMB1: LAMB1-related cobblestone brain malformation without muscular or ocular abnormalities (strong, biallelic autosomal, loss of function) PMID:23472759
- LAMC3: LAMC3-related occipital cortical malformations (definitive, biallelic autosomal, loss of function) PMID:21572413
- LAMP2: LAMP2-related Danon disease (definitive, monoallelic X heterozygous, loss of function) PMID:10972294
- LARGE1: LARGE1-related muscular dystrophy-dystroglycanopathy congenital with intellectual developmental disorder (definitive, biallelic autosomal, loss of function) PMID:12966029
- LARP7: LARP7-related Alazami syndrome (definitive, biallelic autosomal, loss of function) PMID:21937992
- LARS2: LARS2-related Perrault syndrome (strong, biallelic autosomal, undetermined) PMID:23541342
- LAS1L: LAS1L-related intellectual disability (limited, monoallelic X hemizygous, undetermined) PMID:25644381
- LBR: LBR-related hydrops-ectopic calcification-moth-eaten skeletal dysplasia (definitive, biallelic autosomal, loss of function) PMID:12618959
- LDB3 (LIM domain binding 3): LDB3-related myopathy myofibrillar (limited, monoallelic autosomal, undetermined) PMID:15668942
- LEF1: LEF1-related ectodermal dysplasia and limb malformation (moderate, monoallelic autosomal, undetermined) PMID:35583550
- LEFTY2: LEFTY2-related heterotaxy syndrome (limited, monoallelic autosomal, loss of function) PMID:10053005
- LEMD2: LEMD2-related early progeroid syndrome (moderate, monoallelic autosomal, undetermined) PMID:30905398
- LEMD3: LEMD3-related Buschke-Ollendorff syndrome (definitive, monoallelic autosomal, loss of function) PMID:12749062
- LEO1: LEO1-related neurodevelopmental disorder with autistic behaviour (limited, monoallelic autosomal, loss of function) PMID:25363760
- LETM1 (leucine zipper and EF-hand containing transmembrane protein 1): LETM1-related neurodevelopmental disorder (moderate, biallelic autosomal, undetermined) PMID:36055214
- LFNG: LFNG-related spondylocostal dysostosis (definitive, biallelic autosomal, undetermined) PMID:16385447
- LGI4: LGI4-related arthrogryposis multiplex congenita (strong, biallelic autosomal, loss of function) PMID:28318499
- LHX2: LHX2-related neurodevelopmental disorder with or without microcephaly (moderate, monoallelic autosomal, loss of function) PMID:37057675
- LHX3: LHX3-related pituitary hormone deficiency combined (definitive, biallelic autosomal, loss of function) PMID:10835633
- LHX4: LHX4-related combined pituitary hormone deficiency (definitive, monoallelic autosomal, loss of function) PMID:11567216
- LIAS: LIAS-related neonatal-onset epilepsy, defective mitochondrial energy metabolism and glycine elevation (strong, biallelic autosomal, undetermined) PMID:22152680
- LIFR: LIFR-related Stuve-Wiedeman syndrome (definitive, biallelic autosomal, loss of function) PMID:14740318
- LIG4: LIG4-related syndrome (definitive, biallelic autosomal, loss of function) PMID:11779494
- LINGO1: LINGO1 related intellectual disability with microcephaly, speech and motor delay (strong, biallelic autosomal, loss of function) PMID:28837161
- LINS1 (lines homolog 1): LINS1-related intellectual developmental disorder (strong, biallelic autosomal, loss of function) PMID:21937992
- LIPN: LIPN-related ichthyosis, lamellar (strong, biallelic autosomal, loss of function) PMID:21439540
- LIPT1: LIPT1-related Leigh syndrome with secondary deficiency for pyruvate and alpha-ketoglutarate dehydrogenase (strong, biallelic autosomal, undetermined) PMID:24256811
- LIPT2 (lipoyl(octanoyl) transferase 2): LIPT2-related mitochondrial lipoylation defect associated with severe neonatal encephalopathy (strong, biallelic autosomal, undetermined) PMID:28757203
- LMBRD1: LMBRD1-related methylmalonic aciduria and homocystinuria (definitive, biallelic autosomal, loss of function) PMID:19136951
- LMBRD2: LMBRD2-related intellectual disability (limited, monoallelic autosomal, undetermined) PMID:32820033
- LMNA: LMNA-related familial partial lipodystrophy (definitive, monoallelic autosomal, undetermined) PMID:10587585; LMNA-related Hutchinson-Gilford progeria syndrome (definitive, monoallelic autosomal, gain of function) PMID:12702809; LMNA-related Emery-Dreifuss muscular dystrophy (definitive, monoallelic autosomal, loss of function) PMID:10080180
- LMNB1: LMNB1-related developmental disorder (definitive, monoallelic autosomal, undetermined) PMID:32910914
- LMNB2: LMNB2-related primary microcephaly (strong, monoallelic autosomal, undetermined) PMID:33033404
- LMOD2: LMOD2-related infantile dilated cardiomyopathy (definitive, biallelic autosomal, undetermined) PMID:31517052
- LMOD3: LMOD3-related nemaline myopathy (definitive, biallelic autosomal, loss of function) PMID:25250574
- LMX1B: LMX1B-related nail-patella syndrome (definitive, monoallelic autosomal, loss of function) PMID:10854116
- LNPK: LNPK-related neurodevelopmental disorder (moderate, biallelic autosomal, loss of function) PMID:30032983
- LONP1 (lon peptidase 1, mitochondrial): LONP1-related CODAS syndrome (strong, biallelic autosomal, loss of function) PMID:25574826; LONP1-related congenital diaphragmatic hernia (limited, monoallelic autosomal, loss of function) PMID:34547244
- LRAT: LRAT-related Leber congenital amaurosis (strong, biallelic autosomal, loss of function) PMID:11381255
- LRBA: LRBA-related childhood-onset hypogammaglobulinemia (strong, biallelic autosomal, loss of function) PMID:22608502
- LRIG2: LRIG2-related urofacial syndrome (strong, biallelic autosomal, loss of function) PMID:23313374
- LRIT3: LRIT3-related complete congenital stationary night blindness (strong, biallelic autosomal, loss of function) PMID:23246293
- LRP2: LRP2-related intellectual disability (limited, monoallelic autosomal, loss of function) PMID:23033978; LRP2-related Donnai-Barrow syndrome (definitive, biallelic autosomal, loss of function) PMID:17632512
- LRP4: LRP4-related Cenani-Lenz syndactyly syndrome (definitive, biallelic autosomal, loss of function) PMID:10756427
- LRP5: LRP5-related osteopetrosis (definitive, monoallelic autosomal, gain of function) PMID:11741193; LRP5-related exudative vitreoretinopathy (definitive, monoallelic autosomal, loss of function) PMID:15024691; LRP5-related osteoporosis-pseudoglioma syndrome on a spectrum with FEVR with osteopenia (definitive, biallelic autosomal, loss of function) PMID:11719191
- LRP6: LRP6-related tooth agenesis with or without ectodermal dysplasia (strong, monoallelic autosomal, loss of function) PMID:26387593
- LRPAP1: LRPAP1-related myopia, extreme (definitive, biallelic autosomal, loss of function) PMID:23830514
- LRPPRC: LRPPRC-related Leigh syndrome, French-Canadian type (definitive, biallelic autosomal, loss of function) PMID:12529507
- LRRC45: LRRC45-related ciliopathy (limited, biallelic autosomal, loss of function) PMID:34716235
- LRRC56: LRRC56-related mucociliary clearance and laterality defects (strong, biallelic autosomal, loss of function) PMID:30388400
- LSM11: LSM11-related Aicardi-Goutieres syndrome (limited, biallelic autosomal, loss of function) PMID:33230297
- LTBP1: LTBP1-related cutis laxa and craniosynostosis (strong, biallelic autosomal, loss of function) PMID:33991472
- LTBP2: LTBP2-related microspherophakia and/or megalocornea, with ectopia lentis and with or without secondary glaucoma (definitive, biallelic autosomal, loss of function) PMID:19361779
- LTBP3: LTBP3-related platyspondyly with amelogenesis imperfecta (definitive, biallelic autosomal, loss of function) PMID:25669657
- LYSET: LYSET-related skeletal dysplasia (strong, biallelic autosomal, loss of function) PMID:33252156
- LYST: LYST-related  Chediak-Higashi syndrome (definitive, biallelic autosomal, loss of function) PMID:10482950
- LZTR1: LZTR1-related Noonan syndrome (biallelic) (strong, biallelic autosomal, undetermined) PMID:29469822; LZTR1-related Noonan syndrome (monoallelic) (definitive, monoallelic autosomal, undetermined) PMID:25795793
- MAB21L1: MAB21L1-related cerebello-oculo-facio-genital syndrome (definitive, biallelic autosomal, loss of function) PMID:27103078
- MAB21L2 (mab-21 like 2): MAB21L2-related syndromic microphthalmia (definitive, biallelic autosomal, loss of function) PMID:24906020; MAB21L2-related syndromic microphthalmia (definitive, monoallelic autosomal, gain of function) PMID:24906020
- MACF1: MACF1-related defects in neuronal migration and axon guidance (strong, monoallelic autosomal, undetermined) PMID:30471716
- MADD (MAP kinase activating death domain): MADD-related developmental disorder (strong, biallelic autosomal, loss of function) PMID:32761064
- MAF: MAF-related cataract (definitive, monoallelic autosomal, undetermined) PMID:11772997; MAF-related cataracts, congenital, with sensorineural deafness, down syndrome-like facial appearance, short stature, and mental retardation (definitive, monoallelic autosomal, undetermined) PMID:25865493
- MAFB: MAFB-related multicentric carpotarsal osteolysis syndrome (definitive, monoallelic autosomal, gain of function) PMID:22387013; MAFB-related Duane retraction syndrome (strong, monoallelic autosomal, loss of function) PMID:27181683
- MAGEL2: MAGEL2-related Schaaf-Yang syndrome (definitive, monoallelic autosomal, loss of function) PMID:24076603
- MAGI2: MAGI2-related early onset epileptic encephalopathy (limited, monoallelic autosomal, loss of function) PMID:18565486
- MAGT1 (magnesium transporter 1): MAGT1-related intellectual developmental disorder (limited, monoallelic X hemizygous, loss of function) PMID:18455129
- MAMLD1 (mastermind like domain containing 1): MAMLD1-related hypospadias (strong, monoallelic X hemizygous, loss of function) PMID:17086185
- MAN1B1: MAN1B1-related intellectual developmental disorder (definitive, biallelic autosomal, undetermined) PMID:21763484
- MAN2A2: MAN2A2-related disorder of glycosylation (limited, biallelic autosomal, undetermined) PMID:36357165
- MAN2B1: MAN2B1-related lysosomal alpha-mannosidosis (definitive, biallelic autosomal, loss of function) PMID:22161967
- MAN2C1: MAN2C1-related neurodevelopmental disorder with cerebral malformations (strong, biallelic autosomal, undetermined) PMID:35045343
- MANBA: MANBA-related lysosomal beta-mannosidosis (definitive, biallelic autosomal, loss of function) PMID:12890191
- MAOA: MAOA-related Brunner syndrome (strong, monoallelic X hemizygous, loss of function) PMID:24169519
- MAP2K1: MAP2K1-related cardiofaciocutaneous syndrome (definitive, monoallelic autosomal, gain of function) PMID:16439621
- MAP2K2: MAP2K2-related cardiofaciocutaneous syndrome (definitive, monoallelic autosomal, gain of function) PMID:20358587
- MAP3K1: MAP3K1-related 46XY sex reversal (definitive, monoallelic autosomal, loss of function) PMID:12476449
- MAP3K20: MAP3K20-related ectodermal dysplasia with craniosynostosis, sensorineural hearing loss, and limb anomalies (limited, monoallelic autosomal, undetermined) PMID:38451290; MAP3K20-related split-foot malformation with mesoaxial polydactyly (moderate, biallelic autosomal, loss of function) PMID:26755636; MAP3K20-related centronuclear myopathy (moderate, biallelic autosomal, loss of function) PMID:27816943
- MAP3K7: MAP3K7-related frontometaphyseal dysplasia (strong, monoallelic autosomal, undetermined) PMID:27426733
- MAP4K4: MAP4K4-related neurodevelopmental disorder with or without congenital anomalies (moderate, monoallelic autosomal, loss of function) PMID:28518170; MAP4K4-related neurodevelopmental disorder with or without congenital anomalies (moderate, monoallelic autosomal, dominant negative) PMID:37126546
- MAPK1: MAPK1-related Noonan syndrome (moderate, monoallelic autosomal, gain of function) PMID:32721402
- MAPK10 (mitogen-activated protein kinase 10): MAPK10-related epileptic encephalopathy, Lennox-Gastaut type (limited, monoallelic autosomal, loss of function) PMID:16249883
- MAPK8IP3: MAPK8IP3-related intellectual disability with variable brain anomalies (strong, monoallelic autosomal, loss of function) PMID:30612693

Panel: G2P DD panel
